Organism: Homo sapiens
Source: Harmonizome dataset GO Biological Process Annotations
Set type: biological process
Association: gene-biological process associations from curated gene annotations
Measurement: association by literature curation

Genes (7):
- RAPSN (receptor associated protein of the synapse)
- LRP4 (LDL receptor related protein 4)
- DVL1 (dishevelled segment polarity protein 1)
- MUSK (muscle associated receptor tyrosine kinase)
- ETV5 (ETS variant transcription factor 5)
- RER1 (retention in endoplasmic reticulum sorting receptor 1)
- DNAJA3 (DnaJ heat shock protein family (Hsp40) member A3)

Gene list: skeletal muscle acetylcholine-gated channel clustering
The accumulation of acetylcholine-gated cation channels in a narrow, central region of muscle fibers, in apposition to nerve terminals. (Gene Ontology, GO_0071340)
Link: http://amigo.geneontology.org/amigo/term/GO:0071340
